Organism: Homo sapiens
Source: DisGeNET, curated associations
Class: Disease or Syndrome

Associated genes (101):
- BDNF (brain derived neurotrophic factor): score 0.31; CTD; 3 papers
- FOS (Fos proto-oncogene, AP-1 transcription factor subunit): score 0.31; CTD; 4 papers
- HTR1A (5-hydroxytryptamine receptor 1A): score 0.31; CTD; 3 papers
- IL6 (interleukin 6): score 0.31; CTD; 1 papers
- SLC2A1 (solute carrier family 2 member 1): score 0.31; CTD; 3 papers
- TSC2 (TSC complex subunit 2): score 0.31; CTD; 2 papers
- SLC12A5 (solute carrier family 12 member 5): score 0.31; CTD; 1 papers
- ABAT (4-aminobutyrate aminotransferase): score 0.30; CTD; 1 papers
- ACAT1 (acetyl-CoA acetyltransferase 1): score 0.30; CTD; 1 papers
- ACHE (acetylcholinesterase (Yt blood group)): score 0.30; CTD; 2 papers
- ADCYAP1 (adenylate cyclase activating polypeptide 1): score 0.30; CTD; 1 papers
- ADORA2A (adenosine A2a receptor): score 0.30; CTD; 1 papers
- ADRA1B (adrenoceptor alpha 1B): score 0.30; CTD; 1 papers
- AGT (angiotensinogen): score 0.30; CTD; 1 papers
- ALAD (aminolevulinate dehydratase): score 0.30; CTD; 1 papers
- ALPL (alkaline phosphatase, biomineralization associated): score 0.30; CTD; 2 papers
- APEX1 (apurinic/apyrimidinic endodeoxyribonuclease 1): score 0.30; CTD; 1 papers
- APOE (apolipoprotein E): score 0.30; CTD; 1 papers
- ATP7A (ATPase copper transporting alpha): score 0.30; CTD; 1 papers
- BCHE (butyrylcholinesterase): score 0.30; CTD; 3 papers
- CAT (catalase): score 0.30; CTD; 3 papers
- CCK (cholecystokinin): score 0.30; CTD; 1 papers
- CHAT (choline O-acetyltransferase): score 0.30; CTD; 1 papers
- CHRM1 (cholinergic receptor muscarinic 1): score 0.30; CTD; 5 papers
- CHRNA3 (cholinergic receptor nicotinic alpha 3 subunit): score 0.30; CTD; 1 papers
- CHRNA4 (cholinergic receptor nicotinic alpha 4 subunit): score 0.30; CTD; 2 papers
- CHRNA5 (cholinergic receptor nicotinic alpha 5 subunit): score 0.30; CTD; 2 papers
- CHRNA7 (cholinergic receptor nicotinic alpha 7 subunit): score 0.30; CTD; 5 papers
- CHRNB4 (cholinergic receptor nicotinic beta 4 subunit): score 0.30; CTD; 2 papers
- CLU (clusterin): score 0.30; CTD; 1 papers
- ABCC2 (ATP binding cassette subfamily C member 2): score 0.30; CTD; 1 papers
- CNR1 (cannabinoid receptor 1): score 0.30; CTD; 1 papers
- CRH (corticotropin releasing hormone): score 0.30; CTD; 6 papers
- CYP11A1 (cytochrome P450 family 11 subfamily A member 1): score 0.30; CTD; 1 papers
- DRD1 (dopamine receptor D1): score 0.30; CTD; 2 papers
- DRD2 (dopamine receptor D2): score 0.30; CTD; 3 papers
- DRD3 (dopamine receptor D3): score 0.30; CTD; 1 papers
- FAAH (fatty acid amide hydrolase): score 0.30; CTD; 1 papers
- FGF2 (fibroblast growth factor 2): score 0.30; CTD; 1 papers
- FOXG1 (forkhead box G1): score 0.30; CTD; 1 papers
- GABRA5 (gamma-aminobutyric acid type A receptor subunit alpha5): score 0.30; CTD; 1 papers
- GAD2 (glutamate decarboxylase 2): score 0.30; CTD; 2 papers
- GAMT (guanidinoacetate N-methyltransferase): score 0.30; CTD; 1 papers
- GNB3 (G protein subunit beta 3): score 0.30; CTD; 1 papers
- GRIK1 (glutamate ionotropic receptor kainate type subunit 1): score 0.30; CTD; 1 papers
- HTR1B (5-hydroxytryptamine receptor 1B): score 0.30; CTD; 1 papers
- IDH2 (isocitrate dehydrogenase (NADP(+)) 2): score 0.30; CTD; 1 papers
- IFNB1 (interferon beta 1): score 0.30; CTD; 1 papers
- IL1B (interleukin 1 beta): score 0.30; CTD; 1 papers
- IMPA1 (inositol monophosphatase 1): score 0.30; CTD; 1 papers
- INS (insulin): score 0.30; CTD; 2 papers
- KCNA2 (potassium voltage-gated channel subfamily A member 2): score 0.30; CTD; 1 papers
- KCNJ11 (potassium inwardly rectifying channel subfamily J member 11): score 0.30; CTD; 1 papers
- KCNQ2 (potassium voltage-gated channel subfamily Q member 2): score 0.30; CTD; 1 papers
- LEP (leptin): score 0.30; CTD; 1 papers
- LETM1 (leucine zipper and EF-hand containing transmembrane protein 1): score 0.30; CTD; 1 papers
- MECP2 (methyl-CpG binding protein 2): score 0.30; CTD; 1 papers
- MT3 (metallothionein 3): score 0.30; CTD; 1 papers
- NGF (nerve growth factor): score 0.30; CTD; 1 papers
- NGFR (nerve growth factor receptor): score 0.30; CTD; 1 papers
- NOS1 (nitric oxide synthase 1): score 0.30; CTD; 1 papers
- NOS2 (nitric oxide synthase 2): score 0.30; CTD; 1 papers
- NPY (neuropeptide Y): score 0.30; CTD; 3 papers
- OPRK1 (opioid receptor kappa 1): score 0.30; CTD; 2 papers
- OPRM1 (opioid receptor mu 1): score 0.30; CTD; 2 papers
- OXT (oxytocin/neurophysin I prepropeptide): score 0.30; CTD; 6 papers
- PAM (peptidylglycine alpha-amidating monooxygenase): score 0.30; CTD; 1 papers
- PDYN (prodynorphin): score 0.30; CTD; 1 papers
- POLG (DNA polymerase gamma, catalytic subunit): score 0.30; CTD; 2 papers
- POMC (proopiomelanocortin): score 0.30; CTD; 6 papers
- PRKCD (protein kinase C delta): score 0.30; CTD; 1 papers
- PTGS2 (prostaglandin-endoperoxide synthase 2): score 0.30; CTD; 1 papers
- PVALB (parvalbumin): score 0.30; CTD; 1 papers
- REST (RE1 silencing transcription factor): score 0.30; CTD; 1 papers
- SLC1A1 (solute carrier family 1 member 1): score 0.30; CTD; 1 papers
- SLC6A1 (solute carrier family 6 member 1): score 0.30; CTD; 1 papers
- SLC6A2 (solute carrier family 6 member 2): score 0.30; CTD; 1 papers
- SLC8A1 (solute carrier family 8 member A1): score 0.30; CTD; 1 papers
- SLC8A3 (solute carrier family 8 member A3): score 0.30; CTD; 1 papers
- SOD2 (superoxide dismutase 2): score 0.30; CTD; 1 papers
- SST (somatostatin): score 0.30; CTD; 3 papers
- SSTR2 (somatostatin receptor 2): score 0.30; CTD; 1 papers
- CDKL5 (cyclin dependent kinase like 5): score 0.30; CTD; 1 papers
- SYN2 (synapsin II): score 0.30; CTD; 1 papers
- TBCD (tubulin folding cofactor D): score 0.30; CTD; 1 papers
- TCF4 (transcription factor 4): score 0.30; CTD; 1 papers
- TRH (thyrotropin releasing hormone): score 0.30; CTD; 2 papers
- TSC1 (TSC complex subunit 1): score 0.30; CTD; 1 papers
- SLC30A1 (solute carrier family 30 member 1): score 0.30; CTD; 1 papers
- MPDZ (multiple PDZ domain crumbs cell polarity complex component): score 0.30; CTD; 1 papers
- NRP2 (neuropilin 2): score 0.30; CTD; 1 papers
- SIGMAR1 (sigma receptor chaperone 1): score 0.30; CTD; 1 papers
- PNKP (polynucleotide kinase 3'-phosphatase): score 0.30; CTD; 1 papers
- GHRL (ghrelin and obestatin prepropeptide): score 0.30; CTD; 1 papers
- RBFOX1 (RNA binding fox-1 homolog 1): score 0.30; CTD; 1 papers
- CNNM2 (cyclin and CBS domain divalent metal cation transport mediator 2): score 0.30; CTD; 1 papers
- PLPPR1 (phospholipid phosphatase related 1): score 0.30; CTD; 1 papers
- SLC17A7 (solute carrier family 17 member 7): score 0.30; CTD; 1 papers
- MIB1 (MIB E3 ubiquitin protein ligase 1): score 0.30; CTD; 1 papers
- PIGM (phosphatidylinositol glycan anchor biosynthesis class M): score 0.30; CTD; 1 papers
- HCN1 (hyperpolarization activated cyclic nucleotide gated potassium channel 1): score 0.30; CTD; 1 papers

Disease: Generalized seizures
UMLS: C0234533
